# negative regulation of anaphase-promoting complex-dependent catabolic process

Organism: Nakaseomyces glabratus CBS 138
Source: Gene Ontology annotations
Aspect: biological process
Evidence codes: IEA electronic annotation

Any process that stops, prevents or reduces the frequency, rate or extent of anaphase-promoting complex-dependent catabolic process.

Genes annotated directly (1):
- CAGL0H07535g: acts upstream of or within, IEA

Identifier: GO:1905785
Parent terms: is a negative regulation of proteasomal ubiquitin-dependent protein catabolic process; is a regulation of anaphase-promoting complex-dependent catabolic process
Regulates: negatively regulates anaphase-promoting complex-dependent catabolic process
